Organism: Homo sapiens
Source: Enrichr library Orphanet Augmented 2021
Set type: genes associated with a disease
Resource: http://www.orphadata.org/

Genes (106):
- HACE1 (HECT domain and ankyrin repeat containing E3 ubiquitin protein ligase 1)
- DIXDC1 (DIX domain containing 1)
- SLC30A9 (solute carrier family 30 member 9)
- DPY19L2 (dpy-19 like 2)
- CCDC40 (coiled-coil domain 40 molecular ruler complex subunit)
- SPICE1 (spindle and centriole associated protein 1)
- ZFYVE9 (zinc finger FYVE-type containing 9)
- CEP290 (centrosomal protein 290)
- ALMS1 (ALMS1 centrosome and basal body associated protein)
- CFAP43 (cilia and flagella associated protein 43)
- TMEM237 (transmembrane protein 237)
- IFT80 (intraflagellar transport 80)
- AHI1 (Abelson helper integration site 1)
- IFT140 (intraflagellar transport 140)
- NBEA (neurobeachin)
- HLTF (helicase like transcription factor)
- SMARCAD1 (SNF2 related chromatin remodeling ATPase with DExD box 1)
- IFT172 (intraflagellar transport 172)
- ZMYM4 (zinc finger MYM-type containing 4)
- MATR3 (matrin 3)
- TMEM67 (transmembrane protein 67)
- PEX1 (peroxisomal biogenesis factor 1)
- DYNC2H1 (dynein cytoplasmic 2 heavy chain 1)
- CEP120 (centrosomal protein 120)
- HECTD2 (HECT domain E3 ubiquitin protein ligase 2)
- ALS2 (alsin Rho guanine nucleotide exchange factor ALS2)
- IQCH (IQ motif containing H)
- KIF3A (kinesin family member 3A)
- ZNF84 (zinc finger protein 84)
- CAND1 (cullin associated and neddylation dissociated 1)
- PREPL (prolyl endopeptidase like)
- HERC2 (HECT and RLD domain containing E3 ubiquitin protein ligase 2)
- LRRC49 (leucine rich repeat containing 49)
- NUCKS1 (nuclear casein kinase and cyclin dependent kinase substrate 1)
- TCAF1 (TRPM8 channel associated factor 1)
- PCNX4 (pecanex 4)
- CCP110 (centriolar coiled-coil protein 110)
- DCUN1D4 (defective in cullin neddylation 1 domain containing 4)
- DOCK7 (dedicator of cytokinesis 7)
- CCDC14 (coiled-coil domain containing 14)
- CPLANE1 (ciliogenesis and planar polarity effector complex subunit 1)
- MRTFB (myocardin related transcription factor B)
- DLG1 (discs large MAGUK scaffold protein 1)
- PUM1 (pumilio RNA binding family member 1)
- LARS1 (leucyl-tRNA synthetase 1)
- TTC3 (tetratricopeptide repeat domain 3)
- NPHP1 (nephrocystin 1)
- IFT81 (intraflagellar transport 81)
- TP53BP1 (tumor protein p53 binding protein 1)
- UBR5 (ubiquitin protein ligase E3 component n-recognin 5)
- NF1 (neurofibromin 1)
- MAGI3 (membrane associated guanylate kinase, WW and PDZ domain containing 3)
- WDR35 (WD repeat domain 35)
- ELP1 (elongator acetyltransferase complex subunit 1)
- LANCL1 (LanC like glutathione S-transferase 1)
- ZC3H14 (zinc finger CCCH-type containing 14)
- DYNC2I2 (dynein 2 intermediate chain 2)
- SKIC3 (SKI3 subunit of superkiller complex)
- AFF4 (ALF transcription elongation factor 4)
- TNKS (tankyrase)
- WDR27 (WD repeat domain 27)
- EFCAB7 (EF-hand calcium binding domain 7)
- GTF2I (general transcription factor IIi)
- MYH10 (myosin heavy chain 10)
- ABI2 (abl interactor 2)
- DYNC1LI2 (dynein cytoplasmic 1 light intermediate chain 2)
- TTC21B (tetratricopeptide repeat domain 21B)
- EHBP1 (EH domain binding protein 1)
- DYNC2I1 (dynein 2 intermediate chain 1)
- PGAP1 (post-GPI attachment to proteins inositol deacylase 1)
- IFT54 (intraflagellar transport 54)
- HECTD1 (HECT domain E3 ubiquitin protein ligase 1)
- ZNF638 (zinc finger protein 638)
- CEP97 (centrosomal protein 97)
- MIB1 (MIB E3 ubiquitin protein ligase 1)
- EFHC1 (EF-hand domain containing 1)
- RANBP2 (RAN binding protein 2)
- MYO9A (myosin IXA)
- TPR (translocated promoter region, nuclear basket protein)
- CHD6 (chromodomain helicase DNA binding protein 6)
- DNAJC10 (DnaJ heat shock protein family (Hsp40) member C10)
- MDH1B (malate dehydrogenase 1B)
- TMEM232 (transmembrane protein 232)
- AKAP11 (A-kinase anchoring protein 11)
- DPY19L4 (dpy-19 like 4)
- ANKRD26 (ankyrin repeat domain 26)
- GOLGB1 (golgin B1)
- FKTN (fukutin)
- TRPC1 (transient receptor potential cation channel subfamily C member 1)
- DYNC2LI1 (dynein cytoplasmic 2 light intermediate chain 1)
- SPATA7 (spermatogenesis associated 7)
- WDR19 (WD repeat domain 19)
- CFAP263 (cilia and flagella associated protein 263)
- ZNF664 (zinc finger protein 664)
- FAN1 (FANCD2 and FANCI associated nuclease 1)
- NEK1 (NIMA related kinase 1)
- RABGAP1 (RAB GTPase activating protein 1)
- ANKRD17 (ankyrin repeat domain 17)
- PCM1 (pericentriolar material 1)
- DZIP3 (DAZ interacting zinc finger protein 3)
- RPGRIP1L (RPGRIP1 like)
- LCA5 (lebercilin LCA5)
- DYNC1H1 (dynein cytoplasmic 1 heavy chain 1)
- TNRC6A (trinucleotide repeat containing adaptor 6A)
- KTN1 (kinectin 1)
- CKAP5 (cytoskeleton associated protein 5)

Gene list: Jeune syndrome ORPHA:474
